Organism: Escherichia coli K-12 MG1655
Source: iModulonDB, dataset precise815
Method: independent component analysis of an RNA expression compendium
Expression variance explained: 0.46%

Member genes:
- insF-2 (b0372): IS3 element protein InsF [Replication, recombination and repair]
- insE-2 (b0373): IS3 element protein InsE [Replication, recombination and repair]
- insF-3 (b0541): DLP12 prophage; IS3 element protein InsF [Replication, recombination and repair]
- emrE (b0543): multidrug/betaine/choline efflux transporter EmrE [Inorganic ion transport and metabolism]
- ylcJ (b4733): protein YlcJ
- ybcK (b0544): DLP12 prophage; putative recombinase [Replication, recombination and repair]
- ybcL (b0545): DLP12 prophage; periplasmic protein YbcL [Function unknown]
- ybcM (b0546): DLP12 prophage; putative DNA-binding transcriptional regulator [Transcription]
- insF-4 (b1026): IS3 element protein InsF [Replication, recombination and repair]
- insE-4 (b1027): IS3 element protein InsE [Replication, recombination and repair]

iModulon: DLP12 iModulon
Category: Prophage
